Organism: Homo sapiens
Source: Harmonizome dataset DisGeNET Gene-Phenotype Associations
Set type: phenotype
Association: gene-phenotype associations curated from genetic association studies
Measurement: genetic association by data aggregation from genome-wide association and other genetic association studies

Genes (144):
ACBD6, ADK, ADRA2B, AHI1, ALDH5A1, AP4E1, AP4M1, APC, ARL14EP, ASCC3, ASCL1, BBS7, BDNF, C12orf57, CA8, CACNA1G, CALCA, CAPN10, CASP2, CC2D1A, CCBE1, CCNA2, CHD8, CHL1, CIC,
CLN5, CNDP1, CNKSR1, COL18A1, COQ5, CUL4B, DCC, DEAF1, DISC1, DNMT3A, DOCK8, DYNC1H1, EEF1B2, ELP2, ENTPD1, ERLIN2, FASN, FBXL3, FGFR2, FMR1, FOLR1, FOXG1, FRY, GAMT, GNAS,
GON4L, GRIN2B, H3-4, H4C2, H4C3, HDAC4, HEXA, HYCC1, INPP4A, INPP5E, KANSL1, KCNA2, KDM5A, KDM5C, KDM6B, KIF7, KIFBP, L2HGDH, LAMA1, LARP7, LETM1, LINS1, MAN1B1, MCC, MECP2,
MED13L, MEF2C, METTL23, MFSD2A, NAA15, NAGLU, NDST1, NF1, NRXN1, NSD1, NTF4, PARP1, PAX6, PDHX, PECR, PEX6, PHIP, PMM2, POLR3B, PRKCG, PRKRA, PRRT2, PTCHD1, PTEN, RAB39B,
RABL6, RAI1, RALGDS, RGS7, SC5D, SCAPER, SCN1A, SCN8A, SETBP1, SHANK2, SHANK3, SIN3A, SLC2A1, SLC31A1, SLC4A10, SNAP25, SNX14, SRD5A3, SRGAP3, STAG1, STRA6, SURF1, SYNGAP1, TAF2, TBCD,
TH, TMCO1, TMEM135, TRMT1, TSEN2, TSEN34, TSEN54, TTI2, UBR7, UROC1, VIP, VRK1, WDR45B, WDR62, YY1, ZBTB40, ZCCHC8, ZMYM2, ZNF526

Gene list: Mental Retardation
Link: https://www.disgenet.org/browser/0/1/0/C0796159
